Organism: Rattus norvegicus
Source: Gene Ontology annotations
Aspect: biological process
Evidence codes: IEA electronic annotation; IMP mutant phenotype; ISO sequence orthology

Genes annotated directly (9):
- Atox1: acts upstream of or within, ISO | involved in, IEA
- Atp7a: acts upstream of or within, ISO | involved in, ISO
- Atp7b: acts upstream of or within, ISO | involved in, ISO
- Fkbp4 (FKBP prolyl isomerase 4): involved in, IMP PMID:15133031
- Mmgt1 (membrane magnesium transporter 1): acts upstream of or within, ISO
- Slc11a2 (solute carrier family 11 member 2): involved in, ISO
- Slc30a1 (solute carrier family 30 member 1): involved in, IEA; ISO
- Slc31a1 (solute carrier family 31 member 1): involved in, ISO
- Slc31a2 (solute carrier family 31 member 2): involved in, ISO

Shown not to apply (1):
- Slc31a2 : acts upstream of or within, ISO

Further genes annotated to more specific terms (6):
- Cp (ceruloplasmin)
- Slc39a11 (solute carrier family 39, member 11)
- Slc46a3 (solute carrier family 46, member 3)
- Steap2 (STEAP2 metalloreductase)
- Steap3 (STEAP3 metalloreductase)
- Steap4 (STEAP4 metalloreductase)

GO term: copper ion transport
The directed movement of copper (Cu) ions into, out of or within a cell, or between cells, by means of some agent such as a transporter or pore.
Identifier: GO:0006825
Parent terms: is a transition metal ion transport
Child terms with annotated genes: copper ion import (7); copper ion transmembrane transport (10)
